Organism: Homo sapiens
Source: CellMarker 2.0
Tissue: Undefined
Condition: normal

Marker genes (1):
- TAGLN (transgelin): experiment (PMID 33382996)

Cell type: Smooth muscle-like cell, Undefined
Papers: Cross-Comparison of Human iPSC Motor Neuron Models of Familial and Sporadic ALS Reveals Early and Convergent Transcriptomic Disease Signatures. Cell systems 2021 (PMID 33382996)
